AT5G18450
Arabidopsis thaliana, AGRIS AtRegNet

DAP-seq targets, PMID 27203113 (2093):
AT1G49450, AT2G36970, AT3G53960, AT1G10350, AT1G64500, AT3G07910, LDL1, AT2G40200, PAL4, AT5G11550, CBP60G, AT3G22970, Mik, AT1G72600, AT1G67590, SESA2, AT1G66130, AT2G23110, AT5G52530, AT5G27690, AT2G30550, AT5G47030, OFP12, AT1G01350, ABI4,
AT1G59910, AT3G03550, AT3G52460, AT5G38300, IBR10, AOX1B, AT5G31821, AT1G30730, AT4G22020, bZIP19, AT3G57400, AT5G04970, DiT2.2, PLP9, AT3G33058, HA2, AT5G04800, AT2G24360, CSLC6, AT1G22230, ZAT6, AT1G68400, AT5G51800, VGDH2, AT5G19750,
UGT84A3, AT4G13720, AT4G21620, AT5G27370, UGT78D2, KUF1, AT1G53260, AT3G50390, SKS1, AT1G20110, ZIP5, cpHsc70-1, AT5G17350, AT3G27250, AT5G52490, AT5G50012, AT2G25130, AT3G47910, JP630, ERF3, AT4G02820, AT5G13100, AT3G51450, AT3G41979, IQD27,
ATG10, AT4G02250, AT1G30720, NOP56, AT3G15410, FLA1, AT4G02090, SDP1, AT3G12050, YUC6, ACHT2, AT1G20990, AT1G19380, ATPMEPCRD, AT5G43020, AT1G27930, AT3G13980, MCM4, AGP11, CLE42, AT5G43190, EXO70C1, PERK4, AT1G75860, AT1G30800,
AT5G15060, AT1G15060, AT1G04800, AT4G22770, AT5G21130, AT1G35516, AT4G30370, CYP91A2, AT3G46250, DRB3, PUM20, AT5G01880, AT2G02570, LBD13, AT5G28300, SRF4, SUC2, AT2G03250, AT1G04560, AT3G47170, DET2, AT1G12330, AT1G52342, GRP23, At17.1,
RS2Z32, AT1G20500, ESP3, AT5G11620, AT3G58630, AT5G13340, MEKK1, AT3G18250, SCO3, AT2G40760, TAG1, AT5G53620, RUG3, AZG1, AAE3, CIPK4, EMB3003, AT5G06570, AT1G64360, AT2G37310, AT1G67035, AT1G14430, PTL, AT3G21755, RHA3B,
AT2G29660, AT5G03380, AT1G72500, TRM22, AT3G06130, smB, HB33, TBL41, AT1G62050, AT1G11230, AT5G13760, AT4G20820, AT3G02060, AT4G34480, AT5G14940, PIL5, TPR3, AT2G37880, UGT88A1, PCL1, AT1G17620, RAPTOR1, PSAD-2, AT5G55180, RABA3,
AT3G09890, ATG8H, AT5G07730, AT4G37900, AT1G76610, RAP2.1, BMY2, IPMI2, AT5G16200, DLAH, AT1G28310, QUA3, AT1G69470, XEG113, RKF3, AT5G65370, ADT5, PAL1, EDE1, AT5G26680, AT1G32570, AT4G11950, AT1G02710, SCL30A, AT1G02660,
PERK3, AT4G05070, AT5G56960, GALS1, AT5G27990, AT3G27270, PUB25, COBL10, AT2G40400, AT2G15690, PSAE-1, AT4G02370, SKS6, AT5G42110, AT4G26480, AT5G14790, AT3G13672, AT3G03890, AT5G66790, AT4G30770, PD1, AT5G63930, AT5G05250, Iqd4, AT3G11690,
AT3G59480, NCED6, AT5G62580, AT3G07570, MGL, AT1G18360, AT4G15990, AT2G36090, PSAT1, AT5G36210, LUL2, TBL10, BEL1, PME1, AT3G23170, NST-K1, AT5G07340, AT3G07120, NP3, ERF4, RBP47C, CAT6, AT1G13350, MMH-1, AT1G55210,
NIK2, NIC3, AT2G41410, AT5G61880, ICME-LIKE2, AT4G12050, AT5G16810, AT1G32690, CYP705A9, AME3, AT1G14590, FP3, PTP1, WPP2, AT1G53620, AT3G23370, FRS2, UGT72E1, AT1G72530, AT4G16530, AT5G16740, COR314-TM2, ADK1, AT1G62520, AT5G66970,
AT2G18520, ZFHD1, YLS5, MTO1, AT4G01400, AT1G76170, AT5G44170, AT3G48600, AT3G59068, AT5G07740, AT2G39020, UGT85A5, AT1G02810, AT3G18950, AT1G27150, SK32, ABCG12, ASA2, AT2G21680, ENODL16, AT3G48800, AT4G22470, AT3G09850, DCL1, AT5G41460,
RMR1, AT5G51770, MAKR2, CYP86A7, AT4G02480, AT3G17050, AT2G25760, AT3G50140, AT3G28580, AT5G41450, AT2G20560, AT5G67290, AT1G52870, AT2G19940, CLH1, AT2G37370, AT4G16790, AT2G41810, AT4G01410, AT1G04930, AT4G18570, AT4G37250, AT1G31175, AT1G79245, AT3G07080,
EMB2766, AT2G34150, AT2G40640, AT3G15920, GH9B8, GATL7, AT3G10810, AT3G50340, AT1G15400, AT4G13490, HB16, IRX15-L, BRIZ1, AT1G62010, IMD3, AT5G19090, AT1G21680, GLDH, CRR21, NCED9, AT5G58530, ROPGEF1, AT1G62422, MES3, IDD14,
AT4G17680, SULTR3;2, AT1G04360, ATRER1C1, COPT5, TEM1, AT1G75900, AT1G23201, NAGS1, AT2G38090, AT1G68945, AT2G19980, ORA47, GSL1, 4CL8, AT2G44940, CLL2, ATCHR12, AT2G35460, G1, AT1G70990, AT1G21070, AT5G59070, AT3G16280, LAS,
PME5, PSD1, AT2G36130, AT3G18360, ARP6, AT1G26500, PLDBETA1, AT1G02060, CSLC12, AT1G64830, GPAT6, PIRL3, AT2G05580, AT4G21780, APRR4, AT1G58410, AT1G77680, GH3.1, MBD8, AREB3, AT2G36571, AT2G18570, AT1G72790, AT5G21280, MIR166g,
MLO13, AT1G52060, AT1G55430, GAMT2, PIN1, SAMBA, AT1G17430, UBC11, AT1G56670, CYP710A2, HSP17.4, AT4G31020, AT5G47050, BOR1, SPY, HSL1, ABCC4, AT1G09176, ASN1, AT5G53850, AT1G78040, AT2G27390, AT2G27505, CCR4, AT1G62333,
AT2G04150, FH3, AT4G30260, DPA4, DWA2, ATLP-1, JMJD5, AT1G23390, AT1G19960, QWRF7, AT3G52710, PRF5, AT3G55810, AT1G66890, HVA22K, AT5G22310, LON1, MRN1, AT5G19370, AT1G80610, AT5G20110, AT4G18490, AT1G67860, AT2G02061, bZIP23,
BXL3, NHL2, RSW10, ELC-Like, EMB2730, CKX7, AT1G54215, AT3G07340, BLH2, BAG4, AT5G16235, CYP81D2, AIR12, AT5G64430, AT3G05230, GSA2, AT1G31150, AT5G58680, AT4G13110, KCS3, AT4G24050, ICK1, AT1G24530, AT2G18115, AT5G38610,
AT3G29300, RHA3A, AT5G04310, AT4G02100, RHS12, AT1G10020, AT1G72810, AT4G29780, AT3G15800, AT1G69900, PUB26, AT2G32130, SR1, AT2G35612, AT3G52870, bHLH093, HAM1, SBT4.12, HBP1, AT3G42724, AT1G43245, AT1G65710, AT2G31410, CWLP, AT5G55070,
AT1G12500, AT1G71370, AT1G72100, TAAC, AT1G76878, AT4G36610, CCD7, AT1G49650, RHL2, AT5G03140, 5PTASE13, AT2G42560, AT5G42830, AT1G68440, AT2G43540, PRA1.E, RING, AT1G72800, ADT4, LUL4, AT3G45740, AT5G62820, OPS, BAS1, AT2G44710,
ZF3, GR, AHL19, AT5G01215, AT1G70620, PGA4, AGO10, AT5G62280, AT1G03030, SGR5, AT2G04190, CHX26, AT1G47610, ERF-1, AT5G10900, AHG1, AT2G28810, AT1G54200, AT4G14500, GIK, ATPMEPCRC, MKS1, AT1G52140, AT1G16500, PERK6,
AT5G57770, NANA, AT3G54290, TRM10, AT1G64190, AT2G42990, SAG13, EMB2770, AT5G19810, AT3G26110, CSI1, ICR1, AT5G65300, AT5G52145, PERK9, GAE6, MLP329, GAI, AT4G34975, AT3G17950, AT1G63420, AT5G44520, AT2G28440, EMB2083, PLP4,
EIF2, AT1G02070, AT4G38030, E1 ALPHA, AT1G63980, AT3G24480, TET15, AT5G62865, OCT3, DGR2, AT5G01170, AT1G16510, AT5G02710, AT3G43863, GATA4, PDF2, AT1G24485, PSAD-1, DJ1F, AT5G60800, AT1G53163, MEE66, AT3G13965, AT3G13780, mtLPD2,
AT4G37895, AT4G35910, PYD1, AT2G08986, AGP6, BAG5, AIF1, AT3G49370, EXL2, BSK7, KEG, HCF243, AT3G54630, MIR777, AT5G28145, AT5G42570, HDG9, AT3G60440, PMAT2, AT4G11300, pEARLI4, AT1G32740, MGT6, AT4G17840, AT2G27080,
AT2G04790, GLT1, AT1G54070, AT1G76880, HAM3, SOS5, AT5G24820, NRPE7, AT2G26100, PRK6, PHR1, HB25, AT3G53940, PDE320, AT4G06708, AT4G01670, ASIL1, ARA12, ROC3, GRV2, AT5G04880, AT5G23955, ENODL2, PPa4, AT5G47090,
ABR1, PMEPCRF, AT5G41280, AT1G13920, AT1G21140, AT2G42320, ZFP6, AT2G40116, PBRP, BAM5, AIL5, CYP705A30, ILL6, WRKY32, AT4G10750, ATPI4K ALPHA, XXT5, WRKY29, PRL1, AT4G37690, AT1G20657, AT1G76360, AT5G23575, AT3G18230, AT1G32760,
ADS1, IGMT1, Hsp70b, AT1G75050, AT1G16080, GYRA, LRP1, AT1G49790, TCP14, PAD4, AT4G15120, CYP86A2, AT5G51920, AT1G75000, AT5G62210, AT1G22610, AT1G66540, AT4G35400, AT3G21690, AT1G11240, PERK13, KNAT4, SKOR, AT3G10820, PERK12,
AT1G11770, ASPG1, AT3G26610, RBL3, ARI8, AT3G52605, AT1G78410, AT4G14390, AGO3, AT1G71170, AT1G20970, AT1G04200, AT3G52470, AT5G51440, AT1G07280, AT3G07310, AT5G56100, CYCB1;3, HOS3-1, AT3G10720, AT3G19320, AT3G19070, AT1G78910, AT5G51670, AT3G53840,
IQD25, RHA2A, AT5G65520, BSL2, CIPK15, AT1G52510, WDR5b, AT2G15695, AT1G63600, UCC3, MKK7, OFP13, AT1G23700, AT3G09430, AT5G16550, AT5G56880, TPR12, AT2G18670, HAG1, ERF7, AT1G66480, AT2G16220, AT5G53590, AT5G61620, AT2G19660,
AT1G73480, SEC15B, AT5G25070, ATCHX8, NAM, SAP, AT1G20770, AT1G80130, NAGK, AT4G33140, AT4G35985, PDC2, EXPA7, AT1G06760, AT1G30795, MDHAR, CLPX, AT1G56220, AT5G03490, MUR3, AT4G15460, AT3G23450, DSI-1VOC, NDL3, AT1G53640,
AT4G38660, KAK, RALFL29, AT2G18196, AT2G01480, UXS1, AT3G50800, EDA9, ATL9, AT5G18450, AT5G02970, AT3G60980, MPK6, LTP5, HCAR, GulLO3, PYL4, AT2G34970, ATZW10, AT4G05160, FTSH6, PMH1, AT4G37280, sks13, IAR4,
AT1G55365, PRP4, AT5G41940, AT1G70420, AT1G22460, AT3G50580, dNK, ATL8, NADP-ME4, AT2G34810, TOM22-I, AT1G59710, AT3G50270, SPR1, IQD26, AT1G05340, PSBO1, GGPS2, AT4G21660, TOR, CRK26, CSDP1, AT1G77992, AT1G31310, AT4G25250,
AT2G21230, AT4G22830, ENODL7, ICK3, AT1G30780, GTE7, AT1G22350, PG2, PR4, iqd21, AT2G33250, PUB23, UBA 2, AT1G64450, NF-YC4, AT4G26620, AT4G16563, AT3G04350, LHCB2.3, AT3G18930, AT3G05620, SARD1, HPR3, AT3G22470, AT4G03100,
AT4G24550, LSH1, LIL3:1, AT2G29810, AT3G50835, AT2G23060, AT4G16870, AT2G33320, AT1G10310, AT1G77855, AT5G19120, AT2G40560, LHCB4.2, AT5G50450, AT5G65920, ARLA1C, RABA5E, HIR1, AT2G17940, CYP81D1, WAKL2, MC1, AT1G77010, UGT85A7, CSY3,
PHYD, AT4G27585, RLT2, AT1G23580, AT2G45600, AT2G37000, AT3G09320, AT5G02460, PRX52, AT3G52480, SRC2, AT5G63130, AT5G65320, ASG3, AT4G35240, GRP9, AT3G56830, AT5G46595, AT4G11040, AT5G57710, AT3G07565, ADT2, AT3G44140, RLP22, AT1G26090,
AT5G24580, NAC073, AT3G25030, GLK2, LPPbeta, AT3G19920, KNAT3, OFP16, AT3G53930, EDL3, AT2G37110, AT5G50360, AT3G45830, AT4G00895, AT3G60110, AT4G22190, AT5G49280, AT2G22600, AT2G42050, CRF3, AT2G36320, GRP2, NSH3, PP2CA, AT1G03140,
AT5G14920, MKK10, AT1G55890, OBP4, AT1G73350, AT3G27027, RAP2.7, AT4G17440, PYL6, AT5G61412, UGT84A1, ERF9, DREB2B, TED7, PR5, HAM2, GSTU13, AT4G40070, PDE334, HMG1, AT3G19010, AT1G03350, AT5G42190, AT5G01210, AT4G34310,
AT1G80520, AT5G26960, AT1G68500, PDE331, AT5G44230, MYB77, IRX12, AT3G57120, GRP2B, HB23, AT5G02430, AT5G04680, AT4G03873, AGG3, ATG8G, COBL7, AT3G12350, AT5G05090, AT2G28710, AT5G61750, DOT5, ABCB15, ABCF1, ERF8, CAT7,
AT1G11700, AT3G61550, CHLM, AT1G62981, AT1G78310, 4CL3, AT1G12310, AT3G28220, AT3G61200, GSL05, PIF4, AT5G24318, STN8, AT2G20060, MAML-4, GH9B1, AT1G44191, AT2G28450, AT5G58900, AT1G15825, AT3G05220, AT2G36710, AT5G50011, NCED4, AT1G44224,
FHL, DIT2.1, AT5G06755, GAUT11, CSN6A, MIF2, AT4G35320, AT4G00530, MBF1B, AT5G17680, AT1G36150, AT1G05370, GDU4, AT2G47970, AT5G61560, LAC5, AT3G60410, AT1G73750, AT1G11740, WAVH1, AT2G43180, CDR1, AGP17, AT4G29100, ENODL4,
AT3G63095, RBP45B, AT3G62710, AT5G35090, AT2G32200, AT5G62840, AT4G09580, AT1G26250, IMPA-2, AT1G07135, AT4G31430, AT1G61920, AT1G75360, AT4G10390, CDKD1;3, AT4G00755, AT3G57800, AT1G61780, CLS, ATCTH, CAF2, AT3G05100, IQD23, DREB1A, PGIP1,
AT2G15300, DJ1B, CHX17, AT3G57500, AT2G37980, AT3G49950, AT2G41640, AT2G27580, AT3G05470, AT2G43110, BAM1, KLCR1, HON5, AT5G44080, TLP11, AT3G11590, SK18, AT2G18840, AT2G20950, AT1G12990, AT3G22800, AT5G25590, AT3G15680, AT1G74770, AT3G48240,
AT5G66660, EMB3135, LSF1, AT4G23530, CEJ1, SAUR21, TT5, AT2G34985, AT2G13440, AT5G11990, AT3G52440, AT3G15040, GH9B13, SYN1, AT3G48120, HL, SDH2-3, EIR1, AT2G35075, AT1G70150, AT1G29380, GGR, AT4G06700, AT3G28200, EXPA12,
HB34, EC1.1, AT4G18280, AT5G05880, BEN1, AT4G11230, AT4G14970, AT3G15830, LIP1, AT1G21990, AT5G64090, AT1G61850, AT1G12050, NTRA, AT1G05270, TLP9, LCR66, KCS20, PYL2, ARO2, AT5G12940, AT1G01910, AT5G62370, AT5G31787, AT1G20530,
OBP1, AT2G21510, CPSF30, AT4G39955, AT5G52840, AT5G17760, CSLE1, AT4G24160, MC2, AT1G18950, AAP7, SLP2, CUC2, LYK5, BIO1, AT4G15755, AT4G36850, AT1G71900, AT5G03110, EXPA13, AT3G24840, AT1G59970, AT4G10520, WRKY7, FH6,
AT3G13740, AT5G25790, AT5G16350, CP1, AT3G15740, NRT1.1, AT4G24231, AT5G51130, AT5G26670, PCS1, AT3G14480, QUA1, AT2G20625, GATA7, AT1G62240, GGT4, LEA, AT1G02890, AT2G43800, ZIP9, AT4G29570, AT5G40150, WRKY57, RLK, AT2G14200,
CKX4, AT5G08580, AT2G03505, AT1G31760, AT4G07990, AT1G30760, AT4G33985, AT1G78010, AT5G10130, AGP4, AT5G42330, RD22, PSAE-2, MBD9, AT1G20490, AT3G27330, AT5G35960, AT5G66770, AT5G64730, AT3G14067, ABS2, ESC, AT5G50000, AT3G17110, RKL1,
AT1G61730, AT1G32970, SUN2, FRL2, CYP71B13, AT4G15750, ICL, AT4G00225, ATS1, AT5G17980, AT4G19150, AT2G31210, AT2G35540, EXPB1, AT5G63120, AT4G33440, PGDH, ERD1, AT1G10320, AT5G25230, TIC, BSK1, AT3G44950, AT4G29030, HYR1,
MAPKKK20, AT4G21260, AT4G11211, TIM13, LAC10, CYP81D3, AT1G72460, AT2G24545, AT5G09700, RBP47C', AT3G61920, GATA12, IPT3, LRX3, BAG1, AT1G05135, HB22, CID11, PIP2;4, AT1G49490, AT4G29240, GlcNAc1pUT1, HEC3, AT3G60897, AT3G03920,
PME2, HB5, AT3G25260, MKK5, AT1G58150, LTI78, CLE9, HB27, DUF9, AT1G22600, AT2G23672, AT4G32920, AT3G19910, AT5G12100, AT1G55690, AT3G30705, NIR1, AT1G12810, AT1G50400, STY1, AT4G12290, FH4, SHI, AT4G33180, PRA7,
SLD2, AT2G05753, AT4G31080, BRXL4, AT5G17600, AGP18, AT3G16510, AT4G11870, LBD20, MEE21, AT1G12320, MTO2, AN, AT5G03030, UCC1, AT1G16210, AT3G51620, AT3G05640, DABB1, ELF5, CYP716A2, AT5G64160, LKP2, AT2G40230, AT5G18430,
AT1G42480, AT5G10340, AT3G12450, AT2G37730, AT1G75550, NUC, KCO5, AT5G67000, AT1G11850, FH8, AT3G20820, AT3G24600, AT1G69910, TPP2, MEO, AT2G24330, AT1G01300, AT1G67930, UGE5, PP2C5, AT2G36210, AT3G26770, AT5G42120, WAVH2, XLG2,
WRKY15, ATECP31, ROH1, AT3G06630, RIE1, AT1G26160, AT5G03230, UGT87A2, AMP1, SDG21, AT1G11930, CYP83A1, ROP9, AT2G01020, AT4G17940, EXO70D1, MIR156f, AT1G24560, UBQ14, AT1G76800, AT4G23500, CXE17, LRX2, AT3G10470, PIN4,
NRAMP3, AT2G16890, GAUT3, AT2G31240, AT4G26830, AGO5, AT1G69890, AT2G01023, AT5G51170, AT3G11591, ADT6, AT4G37570, CYP71B37, AT1G73810, ABA1, AT1G07970, ACD32.1, RPT2b, AT2G41750, AT4G38552, LARP1a, MYB73, AT2G19410, AT2G30160, AT5G20670,
NAC089, CSLC04, SPL1, AT2G35637, AT5G24450, AT4G38670, AT1G29090, AGP7, AT4G30390, AT1G21770, EMB2795, B160, AT2G28920, TCP3, SAM-2, AT1G30740, AT5G41290, AT1G68490, TCP4, AT1G04660, HB4, HSPRO2, ROF1, AT5G54400, FAC1,
AT5G14690, AT5G41130, AT1G77260, AT3G04140, AT1G62480, AT2G21045, AT5G67430, AT1G02870, AT5G17780, AT2G46915, AT2G19572, AT1G27090, AT5G25840, AT3G41761, AT3G60420, AT4G32030, CYP81F2, MSL4, AT5G19860, SEC5B, AGO2, FPA, BETA-TIP, AT5G62560, emb1796,
AT2G41710, AT3G20015, AT5G43870, RAP2.10, HSFA3, AT4G24780, MAF3, AT2G30560, PAB8, PGL34, NF-YC5, AT5G41860, APL, AT2G33180, UNE10, AT2G42150, ACBP1, AT1G79160, AT3G15520, SCL21, AT4G27250, AT2G44870, LCR25, AT1G80580, RCAR1,
ABI3, AT3G55420, CMT2, AT1G67865, ERF11, AT3G48510, AT4G13190, AT4G38760, AT5G37445, AT2G45315, AT1G27040, AT5G09300, AT1G11560, AT3G17920, AT4G15390, UGT78D3, AT5G53588, CIL, AT3G26130, AT1G28390, DEAR3, PERK14, AT4G25585, ROC1, AT3G26440,
AT1G60060, AT3G15940, AT3G07320, AT1G49640, AT3G15280, DIC3, PLA-I{gamma}1, AT5G65340, AT1G11265, OFP7, AT1G36940, AT3G10040, AT3G33055, LBD39, AT3G22490, GPT1, MEE62, TFIIB, AT4G24110, AT2G35920, CYP81D4, GSTU12, TCP8, AT1G07728, AT1G16680,
AT4G29110, AT1G01570, AT2G21990, TCP15, CXE12, AT1G77940, AT3G53950, AIRP2, AT3G28590, FBA2, POM1, SDT, KOB1, EXO70A2, AT1G62450, AT1G27100, ASIL2, AT4G21213, sks9, AXR3, JAG, AT2G22660, NUDX25, AT1G11070, AT3G57490,
CRK32, AT2G46630, AT2G05812, FBH4, CCD8, AT2G27310, AT5G35660, MTM1, AT2G38820, AT1G30590, UGT84A4, AT1G06790, AT4G29020, AT1G76670, PA200, KCS2, sks15, AT1G01390, OPCL1, PYL11, AT4G00890, AT1G22030, AT1G14970, B73, AT5G44260,
ZF2, AT5G60050, TOP3A, MAPKKK18, GT18, WPP1, ESP, AT1G45760, AT3G04640, ERD5, PLAT3, KNAT5, AT5G19150, AT1G11540, AT1G19230, MAPKKK19, LZF1, LUL3, SUC5, AT3G13594, EMB1968, AT4G31248, BETA-OHASE 1, AT5G15500, AT5G23950,
AT3G16350, FLA17, GATL3, ASP3, AT1G56490, OFP11, AT3G45230, PUT2, AT5G20740, AT2G28400, AT5G50010, ECP63, AT3G22410, EMB3131, AT1G19900, AP4.3A, ICK6, AT3G22968, AT2G15880, NHD1, ABCB18, AT5G16860, PERK8, AT5G27095, DJ1A,
AT3G51720, AT5G49138, SHR, RPL4, AT2G23100, AT1G33250, AT1G29790, AT5G44500, NHL3, cycp3;1, ENODL17, AT3G62570, ATAF1, AT2G07716, AT1G60380, AT4G22290, AT2G23690, AT3G43180, AT1G69485, RTV1, CTL2, AT1G29041, AT3G48550, PHB5, AT1G79420,
AT1G40104, LRL1, AT2G45750, AT5G50150, APS3, AT-HSFB2B, AT2G01913, HAI3, AT4G14280, AT3G28140, AT3G06980, AT1G18290, MAP70-1, NIP6;1, AT1G05020, AT1G15840, HB30, HKL3, AT1G47310, AT5G53270, AT4G16140, AT3G25870, CML37, AT3G18535, ATL5,
EXPA9, AT2G17540, AT4G31010, AT1G15830, PHOT1, AGP1, AT1G15800, AT3G13500, AT4G38710, AT5G62650, AT4G11270, MEE9, CCR1, AT1G66190, ICME-LIKE1, GAE1, AT3G24860, AT5G19630, AT1G69950, AT4G09160, CLV1, CBF2, AT5G14370, NHL12, AT4G17810,
UBP18, NUDX19, AT5G46260, YUC5, BBX14, WVD2, DOT1, PK1B, AT4G10270, WRKY38, DEAR2, OPT8, CPK25, HDA7, AT1G23040, AT1G27990, TIFY8, SAG21, VATG3, AT1G59850, AT4G18670, AKINBETA1, SCRL26, NPR1, PYD4,
AT1G25360, AT3G54450, SGR9, AT3G19120, AT2G20330, P58IPK, UGT89B1, AT1G27710, AGP9, AT2G43150, TAPX, AT3G15530, DHAR3, AT2G33550, PTAC6, AT3G07010, AT3G55430, GAUT7, CYP81F4, AT4G38225, PE11, AT1G01980, RH8, AT4G05500, AGF1,
OEP37, NRPB7, AT5G44565, CKS, AT4G13600, SC3, QKY, CIP8, AT1G77400, AT1G20480, AT3G13820, AT3G20170, AT5G08139, AT5G53930, GXM2, AT1G49750, AT5G14730, AT2G15980, AT3G61180, AT4G35380, HCD1, PCFS4, CEN2, AT5G66985, C/VIF2,
BCAT3, AT3G02740, AT1G61080, AT5G56140, AT1G61255, IAMT1, IQD19, IDD5, AT1G63550, AT1G31335, AT3G09505, APE1, KPHMT1, SAUR9, RS27A, AT1G02650, AT1G25400, KT5, AT3G56770, AT4G00390, AT5G14230, AT3G10760, AT2G17860, AT3G53010, UMAMIT21,
IPT1, AT5G44570, AT5G42050, MED22B, NAC075, AT4G10895, SBTI1.1, AT3G29185, GATA19, AT1G06630, AT5G24460, SWI3A, AT1G26400, GolS1, AT1G02110, AT3G09180, AT2G27260, SHS1, ATBETAFRUCT4, AT3G60270, AT5G38830, AT1G34200, IDD12, NAC076, CYP97B3,
AT1G74860, AT4G28080, SPX3, AT2G33690, SOL1, AT4G24030, RPT2a, NCED2, AT2G47330, AT5G60680, AT3G54200, AT5G09430, PDIL1-3, SDHAF2, BZIP34, SVR1, AT5G57123, PERK5, ERF12, AT1G12630, LBD11, AT1G08315, OFP1, AT2G44925, UBP23,
NIMIN-2, CXE18, AT2G01080, ERF14, SDP6, AT3G18170, AT2G44735, AT4G34500, ENODL19, AT2G47310, AT3G25700, CLE17, RHS17, AT4G35110, AT5G51160, AT3G43690, CLT3, AT3G12420, MYB70, AT4G13180, AT5G25800, RBE, HSF3, AT4G15450, AT5G60460,
AT5G19025, AT5G46730, AT4G01985, HT1, LARP1c, AT5G67411, PHT1;5, AT2G42040, AT3G49300, AT2G31390, CPK17, AT3G02120, AT1G75140, AT3G04900, CSP3, LARP6c, AT3G60200, AT2G32150, SDG35, GRP5, AT5G59760, AT3G12470, AT4G29905, AT1G29060, AT2G37530,
AT1G21528, AT1G04000, AT4G14301, NVL, PME61, AT1G75880, RPI2, AT4G12980, AT2G05810, AT3G46570, PTAC17, ARF10, UGT75B1, IDD4, APS1, AT5G57345, RP2, ARR3, SIR, ARC6, LBD18, AT5G60990, AT4G17950, ERF6, MGD2,
AT1G33180, BPEp, EMB3143, CYP707A2, AT3G15160, AT3G47040, AT3G15760, AT1G32290, AT3G18310, AT1G75190, RDUF2, AMT1;1, AT2G36695, AT1G21580, AT3G14395, PPCK2, FBH1, AT2G04090, HB6, VAR3, AT1G27880, AT1G10690, AT3G46260, AT5G59170, AT3G11420,
AT5G57070, CYP81F3, CRF1, PWP2, AT3G01750, AT3G15250, PAA1, AT4G09630, AT1G76590, AT3G02840, UNE1, PERK2, TOC64-V, SULTR3;1, AT5G57080, AT1G56080, MIR398c, ROP1, AT4G13100, WRKY51, TRM34, sks11, AT3G52960, FH19, AT3G24200,
AT1G06470, AT2G41231, SDP1-LIKE, AT2G43340, AT3G15780, ATERDJ2A, GPAT5, AT1G73550, ENODL9, AT5G60070, AT5G28040, AT2G41225, WRKY3, TLP1, AT5G64910, AT3G18180, AT3G59940, WOX1, MAP70-2, AT5G17040, SLK1, AT3G52690, AT3G11390, AT5G11840, 4CL1,
MORF1, AT1G64380, AT1G75620, AT4G15075, AMT1;3, WNK2, AT3G60750, AT1G53625, AT1G80745, AT5G19570, AT5G65170, AT3G28330, CP33, AT4G16670, HHP1, PDLP6, AT3G22100, HEC1, AT1G31750, AT3G22560, AT2G36300, RBOH F, AT1G15370, AT1G35780, PCK1,
NATA1, AFH14, AT2G36950, AT5G64230, LOH1, AT3G21940, BGAL8, AT5G67510, AFP1, CIPK22, FAD6, VCR, GRP7, AT5G18748, AT1G22410, PHI-1, SRO5, AT3G16800, AT3G09440, EMB1793, PBD2, AT1G48280, AT4G16040, AT2G17150, LUT2,
AT2G18245, TAF15b, STY2, AT5G66440, AT3G45700, AT3G06620, SHT, AT4G19460, AT4G33970, AT1G02700, ATL43, AT5G62900, HVA22E, SPA2, AT5G04170, AT1G21500, AT3G09060, AT1G05650, SCL14, AT1G19620, emb2444, AT3G54925, AT3G61160, AT3G23245, AT3G22160,
AT2G01610, AT4G37420, AT1G25370, NRAMP2, PHT1;8, AT4G23520, AT5G44220, AT4G21437, PIP1B, AT1G08390, PLP8, AT4G10810, ATP-PRT1, GLP10, AT1G69290, AT1G62500, RAD52-2, AHL20, AT1G71530, AT5G39785, UGT73B3, NRT2.5, PME3, MIR834, AT1G73240,
CNI1, ATHB13, AT5G34930, AT4G15260, AT4G07825, AT1G52320, AT1G02405, AT1G73320, MEE31, AT4G15160, HDG11, AT5G13720, AT2G35615, AT3G24250, AT1G24290, AT4G22505, AT4G04925, GTL1
